# mismatch base pair DNA N-glycosylase activity

Organism: Candida albicans SC5314
Source: Gene Ontology annotations
Aspect: molecular function
Evidence codes: IEA electronic annotation

Catalysis of the removal of single bases present in mismatches by the cleavage the N-C1' glycosidic bond between the target damaged DNA base and the deoxyribose sugar. The reaction releases a free base and leaves an apurinic/apyrimidinic (AP) site.

Genes annotated directly (1):
- CAALFM_C306530WA (uncharacterized protein): enables, IEA

Identifier: GO:0000700
Parent terms: is a DNA N-glycosylase activity
Child terms with annotated genes: pyrimidine-specific mismatch base pair DNA N-glycosylase activity (1)
